ANHX (anomalous homeobox)
Homo sapiens, ChEA3 tissue library, urinary

Content: genes co-expressed with the factor in samples of this tissue

Co-expressed genes (300):
DUX4L17, PRR20A, PRR20B, PRR20D, PRR20E, PRR20C, DUX4L16, NEFHP1, CHEK2P2, DUX4L18, CH507-254M2.6, DUX4L19, DUX4L34, CT476828.21, CT476828.5, DUX4L26, RP11-589M2.1, DUX4L25, H4C6, RP11-492C2.1, CT476828.20, BPIFB3, RP11-632K20.6, RP13-279N23.2, CH17-248H7.3,
H4C11, CU104787.1, GAB4, H4C1, H2AC21, AC079355.1, PADI6, CTC-459F4.7, KRTAP21-4P, H1-3, RP11-402P6.15, RP11-147B8.4, DUX4L33, RP11-432M8.5, H4C2, FGF3, ACE3P, MZB1, IRX1P1, RARRES2P7, KLF18, RP11-12A20.6, RP11-822E23.6, CLUHP8, TMEM278,
H4C14, H2BC9, H3C8, RP5-1121H13.1, H4C16, H4C4, CDC27P1, RP11-250H24.2, ROCK1P1, CLUHP11, GOLGA6L2, PPP1R26P5, MROH5, CTD-2557P19.4, RP11-358N4.3, CRHR2, AC105342.1, SIGLEC27P, AC104057.1, TTLL8, RP11-321E2.2, SPATA31A3, IFNL4, RP11-374M1.10, RP11-460E7.8,
H4C3, H2AC16, H4C8, TH, ST6GALNAC2P1, ZAN, SPATA31E3P, GOLGA6L16P, H3C7, H3C1, RP11-402P6.9, TBC1D28, COL11A2P1, H4C5, CTAG1B, RP11-216M21.1, H1-1, KRTAP3-4P, TSPY10, CGB2, FAM166AP6, RP11-1212A22.7, OR2Z1, OR4N1P, AC009299.4,
C12orf60, KIR3DL3, CTD-2522B17.8, H2BC14, SLC38A9, OR6N1, C4orf50, CNN2P7, OR4K1, CSHL1, ABCC12, H2BC8, NOX5, AQP12B, AC144838.2, GRK1, PHLDB3, NLRP5, NDP, MED15P7, REXO1L6P, IGHVII-1-1, CTAG1A, OR4M1, GAD2,
TSPY3, RP11-763B22.7, CEACAM3, CLXN, H2BC3, H4C13, LINC02914, DUX4L4, KIR3DL1, RP11-19P22.7, FAM197Y8, MAS1LP1, TPO, SPATA31E2P, SLC7A15P, BPIFB6, FOXJ1, MUC12, RP11-107C16.2, OR10K1, DEFB118, ANKRD65, OR10G6, SUN5, SLC1A6,
CCER1, SALL4P6, C10orf120, CAPS2, SLC22A25, H2BC4, RP11-498M14.2, COX5BP8, FAM231C, EFCAB12, TARS2P1, AL358113.1, PRAMEF30P, ARHGAP23P1, CTB-159G17.4, GUCY2D, GUCY2GP, GOLGA8F, ABCD1P2, NUGGC, KRTAP4-16, CCDC134, FAM166AP5, C1QL1P1, RP11-452D2.2,
CARD9, MROH4P, KIR2DS4, REXO1L2P, OR2G2, AC007322.3, RAB37, CECR7, CLUHP4, REXO1L1P, ZNF500, POTEC, POU3F1, DRD3, FTLP13, NOBOX, SNX18P2, NLRP13, DUX4L29, DUX4L31, GADL1, RP11-126O22.3, OR6K6, SNTG1, FAM197Y7,
RP11-15J23.1, RP1-85D24.1, GPR137C, EXOGP1, NDRG3, RP11-1360M22.10, POM121L12, SIGLEC20P, CSPG4P3Y, VENTXP2, RP11-285M22.2, DNM1P34, SLC17A7, CLCN1, RP1-85D24.2, ST8SIA1, GJD3, MYO18B, TBC1D3P5, RP11-1003J3.1, PWWP2B, CMSS1, RP11-1109M24.12, RP11-358N4.6, HMGA1P7,
ZMAT5, H3C3, MTND6P10, SOHLH1, RARRES2P10, RP11-149F8.4, H2BC5, ADAMTS7P3, ASAH2B, TBC1D29P, RP11-160K17.1, POU3F2, MICA, USP17L9P, RP11-795A2.2, DNM1P47, TFAP2D, OR10P1, C19orf12, RP11-554D14.1, AC005086.3, PRMT7, DNAI2, TBC1D3P6, PSG6,
EML2, TLR12P, MARK2P14, TOMM22P6, PRR30, DNAH9, RP11-541H12.1, MRPS5, DUX4L9, AC016908.1, AC009892.2, H1-2, ZNF471, PLEKHG6, VN1R4, CDY20P, FAM135B, ZNF485, RP1-34B20.21, SAMD13, MTRFR, EIF1AD, PRAMEF25, OR4K5, RP11-775L16.1,
DNAH10, PNCK, ATP7B, MUC17, SPATA31B1P, OR10J4, MRPL20, TPRXL, CEBPA, UNC80, ODAD1, RP11-583F24.3, DNAJB8, HTR3C, ALOX15P2, EFCAB3, CSMD2, RDH16, BMP8B, IFNL4P1, UAP1L1, OR4H12P, NRSN1, SUCLG2P4, GU182352.1
